Organism: Mus musculus
Source: Gene Ontology annotations
Aspect: biological process
Evidence codes: IDA direct assay; IMP mutant phenotype

Genes annotated directly (3):
- Cd24a (CD24a antigen): involved in, IMP PMID:19264983
- Grn (granulin): involved in, IDA PMID:12524533
- Mdk (midkine): involved in, IMP PMID:24458438; IMP PMID:28183532

GO term: positive regulation of inflammatory response to wounding
Any process that activates or increases the frequency, rate or extent of the inflammatory response to wounding.
Identifier: GO:0106016
Parent terms: is a positive regulation of inflammatory response; is a regulation of inflammatory response to wounding; is a positive regulation of response to wounding
Regulates: positively regulates inflammatory response to wounding
